Organism: Homo sapiens
Source: miEAA, GO Annotations indirect mature

microRNAs (266):
hsa-let-7a-5p, hsa-let-7b-5p, hsa-let-7c-5p, hsa-let-7d-5p, hsa-let-7e-5p, hsa-let-7f-5p, hsa-let-7g-5p, hsa-let-7i-5p, hsa-miR-1-3p, hsa-miR-101-3p, hsa-miR-103a-3p, hsa-miR-106b-5p, hsa-miR-107, hsa-miR-10a-5p, hsa-miR-10b-5p, hsa-miR-1184, hsa-miR-1207-5p, hsa-miR-1208, hsa-miR-122-5p, hsa-miR-122b-3p, hsa-miR-1252-3p, hsa-miR-125a-5p, hsa-miR-125b-5p, hsa-miR-127-3p, hsa-miR-1271-3p,
hsa-miR-1277-5p, hsa-miR-128-3p, hsa-miR-1285-3p, hsa-miR-129-1-3p, hsa-miR-129-2-3p, hsa-miR-1304-3p, hsa-miR-132-3p, hsa-miR-133b, hsa-miR-134-5p, hsa-miR-136-3p, hsa-miR-141-5p, hsa-miR-145-5p, hsa-miR-146a-5p, hsa-miR-148b-3p, hsa-miR-151a-5p, hsa-miR-151b, hsa-miR-1537-5p, hsa-miR-155-5p, hsa-miR-15a-5p, hsa-miR-15b-5p, hsa-miR-16-5p, hsa-miR-17-5p, hsa-miR-181a-5p, hsa-miR-186-5p, hsa-miR-18a-5p,
hsa-miR-18b-5p, hsa-miR-192-5p, hsa-miR-193b-3p, hsa-miR-194-3p, hsa-miR-196a-5p, hsa-miR-196b-5p, hsa-miR-197-3p, hsa-miR-202-3p, hsa-miR-202-5p, hsa-miR-203a-5p, hsa-miR-204-3p, hsa-miR-20a-5p, hsa-miR-20b-5p, hsa-miR-21-3p, hsa-miR-212-3p, hsa-miR-214-3p, hsa-miR-215-5p, hsa-miR-221-3p, hsa-miR-23b-5p, hsa-miR-24-3p, hsa-miR-2467-3p, hsa-miR-25-3p, hsa-miR-26b-5p, hsa-miR-27a-3p, hsa-miR-296-3p,
hsa-miR-29b-3p, hsa-miR-29c-3p, hsa-miR-30a-3p, hsa-miR-30a-5p, hsa-miR-30b-5p, hsa-miR-30c-5p, hsa-miR-30d-5p, hsa-miR-30e-5p, hsa-miR-31-5p, hsa-miR-3124-3p, hsa-miR-3127-3p, hsa-miR-3163, hsa-miR-3170, hsa-miR-32-5p, hsa-miR-320a-3p, hsa-miR-320e, hsa-miR-324-5p, hsa-miR-328-3p, hsa-miR-331-3p, hsa-miR-331-5p, hsa-miR-335-5p, hsa-miR-337-3p, hsa-miR-339-5p, hsa-miR-342-3p, hsa-miR-34a-5p,
hsa-miR-3606-3p, hsa-miR-3614-5p, hsa-miR-3616-3p, hsa-miR-3619-5p, hsa-miR-363-3p, hsa-miR-3662, hsa-miR-367-3p, hsa-miR-3685, hsa-miR-3689d, hsa-miR-375-3p, hsa-miR-376a-5p, hsa-miR-377-3p, hsa-miR-377-5p, hsa-miR-384, hsa-miR-3927-5p, hsa-miR-3941, hsa-miR-3942-5p, hsa-miR-409-3p, hsa-miR-423-3p, hsa-miR-425-5p, hsa-miR-4256, hsa-miR-4257, hsa-miR-4258, hsa-miR-4265, hsa-miR-4269,
hsa-miR-4270, hsa-miR-4296, hsa-miR-4318, hsa-miR-4322, hsa-miR-4418, hsa-miR-4436b-3p, hsa-miR-4441, hsa-miR-4458, hsa-miR-4496, hsa-miR-449b-3p, hsa-miR-4500, hsa-miR-4528, hsa-miR-455-3p, hsa-miR-455-5p, hsa-miR-4632-5p, hsa-miR-4639-3p, hsa-miR-4645-5p, hsa-miR-4646-5p, hsa-miR-4652-3p, hsa-miR-466, hsa-miR-4672, hsa-miR-4673, hsa-miR-4684-5p, hsa-miR-4691-5p, hsa-miR-4698,
hsa-miR-4703-5p, hsa-miR-4722-5p, hsa-miR-4735-3p, hsa-miR-4738-3p, hsa-miR-4743-3p, hsa-miR-4747-5p, hsa-miR-4750-3p, hsa-miR-4755-3p, hsa-miR-4760-5p, hsa-miR-4763-3p, hsa-miR-4768-3p, hsa-miR-4768-5p, hsa-miR-4778-3p, hsa-miR-4786-3p, hsa-miR-4789-3p, hsa-miR-4802-5p, hsa-miR-4803, hsa-miR-490-3p, hsa-miR-5007-3p, hsa-miR-505-3p, hsa-miR-505-5p, hsa-miR-5088-3p, hsa-miR-509-3-5p, hsa-miR-509-5p, hsa-miR-513a-3p,
hsa-miR-513c-3p, hsa-miR-5186, hsa-miR-5193, hsa-miR-5196-5p, hsa-miR-519d-3p, hsa-miR-539-5p, hsa-miR-545-5p, hsa-miR-548av-3p, hsa-miR-550a-3-5p, hsa-miR-550a-5p, hsa-miR-550b-2-5p, hsa-miR-551b-5p, hsa-miR-555, hsa-miR-5572, hsa-miR-5579-3p, hsa-miR-5591-3p, hsa-miR-564, hsa-miR-569, hsa-miR-5692a, hsa-miR-582-5p, hsa-miR-603, hsa-miR-6074, hsa-miR-6086, hsa-miR-615-3p, hsa-miR-6165,
hsa-miR-627-3p, hsa-miR-642a-3p, hsa-miR-642b-3p, hsa-miR-6499-3p, hsa-miR-6500-3p, hsa-miR-6504-3p, hsa-miR-6509-5p, hsa-miR-6516-5p, hsa-miR-655-5p, hsa-miR-660-3p, hsa-miR-660-5p, hsa-miR-6715b-5p, hsa-miR-6721-5p, hsa-miR-6734-3p, hsa-miR-6735-5p, hsa-miR-6737-5p, hsa-miR-6749-3p, hsa-miR-6754-5p, hsa-miR-6756-3p, hsa-miR-6760-3p, hsa-miR-6768-5p, hsa-miR-6781-5p, hsa-miR-6792-3p, hsa-miR-6808-5p, hsa-miR-6809-3p,
hsa-miR-6812-5p, hsa-miR-6817-3p, hsa-miR-6819-5p, hsa-miR-6826-3p, hsa-miR-6828-5p, hsa-miR-6833-3p, hsa-miR-6845-3p, hsa-miR-6851-5p, hsa-miR-6855-5p, hsa-miR-6873-3p, hsa-miR-6875-3p, hsa-miR-6877-5p, hsa-miR-6879-5p, hsa-miR-6888-5p, hsa-miR-6893-5p, hsa-miR-6894-5p, hsa-miR-7-5p, hsa-miR-7110-3p, hsa-miR-7154-3p, hsa-miR-761, hsa-miR-765, hsa-miR-766-5p, hsa-miR-769-5p, hsa-miR-7843-5p, hsa-miR-7844-5p,
hsa-miR-7847-3p, hsa-miR-7851-3p, hsa-miR-7854-3p, hsa-miR-8061, hsa-miR-8064, hsa-miR-8485, hsa-miR-877-3p, hsa-miR-885-3p, hsa-miR-9-5p, hsa-miR-92a-1-5p, hsa-miR-92a-3p, hsa-miR-92b-3p, hsa-miR-93-5p, hsa-miR-938, hsa-miR-940, hsa-miR-98-5p

microRNA set: positive regulation of neurogenesis (GO:0050769)
